# glycogen storage disease IXa1

Organism: Caenorhabditis elegans
Source: Alliance of Genome Resources disease annotations
Evidence codes: IEA electronic annotation

A glycogen storage disease IX characterized by hepatomegaly, growth retardation, elevation of glutamate-pyruvate transaminase and glutamate-oxaloacetate transaminase, hypercholesterolemia, hypertriglyceridemia, and fasting hyperketosis, but symptoms gradually disappear with age, that has material basis in X-linked inheritance of mutation in the PHKA2 gene on chromosome Xp22.

Associated genes (1):
- phka-1 (Phosphorylase b kinase regulatory subunit;putative phosphorylase b kinase regulatory subunit alpha): implicated via orthology, IEA based on PHKA2 (Hsa), Phka2 (Rno)

Identifier: DOID:0111042
Synonyms: glycogenosis type 9A; glycogenosis type IXa; glycogen storage disease type 9A; glycogen storage disease type IXa; GSD9A; GSD type 9A
Parent terms: is a glycogen storage disease IX; is a X-linked recessive disease
